Organism: Xenopus tropicalis
Source: Alliance of Genome Resources disease annotations
Evidence codes: IEA electronic annotation

Associated genes (12):
- b9d1 (B9 protein domain 1): implicated via orthology, IEA based on B9d1 (Mmu)
- cc2d2a (coiled-coil and C2 domain containing 2A): implicated via orthology, IEA based on Cc2d2a (Mmu)
- cep55 (centrosomal protein 55kDa): implicated via orthology, IEA based on Cep55 (Mmu)
- LOC100486474 (meckelin): implicated via orthology, IEA based on Tmem67 (Mmu), mks-3 (Cel)
- mks1: implicated via orthology, IEA based on Mks1 (Mmu), mks-1 (Cel)
- nphp4 (nephrocystin 4): implicated via orthology, IEA based on nphp-4 (Cel)
- nphp4.2 (nephronophthisis 4, gene 2): implicated via orthology, IEA based on nphp-4 (Cel)
- rpgrip1l (RPGRIP1-like): implicated via orthology, IEA based on Rpgrip1l (Mmu)
- tbc1d32 (TBC1 domain family member 32): implicated via orthology, IEA based on Tbc1d32 (Mmu)
- tmem231 (transmembrane protein 231): implicated via orthology, IEA based on tmem-231 (Cel)
- tmem67 (transmembrane protein 67): implicated via orthology, IEA based on Tmem67 (Mmu), mks-3 (Cel)
- txndc15 (thioredoxin domain containing 15): implicated via orthology, IEA based on Txndc15 (Mmu)

Further genes annotated to more specific terms (7):
tmem107, b9d2, kif14, cep290, tctn2, nphp3, tmem216

Disease: Meckel syndrome
A ciliopathy that is characterized by renal cystic dysplasia, occipital encephalocele, polydactyly (post axial), hepatic developmental defects, and pulmonary hypoplasia.
Identifier: DOID:0050778
Synonyms: Meckel Gruber syndrome; MKS
Parent terms: is a ciliopathy
Child terms with annotated genes: Meckel syndrome 9 (1); Meckel syndrome 10 (1); Meckel syndrome 11 (1); Meckel syndrome 12 (1); Meckel syndrome 1 (1); Meckel syndrome 2 (1); Meckel syndrome 3 (1); Meckel syndrome 4 (1); Meckel syndrome 5 (1); Meckel syndrome 6 (1); Meckel syndrome 7 (1); Meckel syndrome 8 (1); Meckel syndrome 14 (1); Meckel syndrome 13 (1)
